membrane fusion (GO:0061025)
Drosophila melanogaster, FlyEnrichr library GO Biological Process 2018

Set type: genes annotated to a Gene Ontology biological process

Genes (17):
Afg3l2 atl CG42383 Chchd3 Drp1 fzo Gdap1 lt Marf Miga Opa1 p115 p47 rho-7 Snap24 Syx4 YME1L
